# pre-miRNA binding

Organism: Homo sapiens
Source: Gene Ontology annotations
Aspect: molecular function
Evidence codes: IDA direct assay; IEA electronic annotation; ISS sequence or structural similarity; NAS non-traceable author statement

Binding to a precursor microRNA (pre-miRNA) transcript, a stem-loop-containing precursor of microRNA.

Genes annotated directly (9):
- BCDIN3D (BCDIN3 domain containing RNA methyltransferase): enables, IDA (has input RNAcentral:URS00002F8148_9606; has input RNAcentral:URS00003B7674_9606; part of pre-miRNA processing) PMID:33664453
- DHX36 (DEAH-box helicase 36): enables, ISS; IEA
- DICER1 (dicer 1, ribonuclease III): contributes to, IDA PMID:18178619 | enables, IDA PMID:18508075; IDA PMID:25549615
- LIN28A (lin-28 RNA binding posttranscriptional regulator A): enables, IDA (part of negative regulation of pre-miRNA processing; has input RNAcentral:URS00005EB5B7_9606) PMID:21247876
- PRKRA (protein activator of interferon induced protein kinase EIF2AK2): enables, IDA PMID:23661684; IEA
- RAN (RAN, member RAS oncogene family): contributes to, IDA PMID:14681208
- TARBP2 (TARBP2 subunit of RISC loading complex): contributes to, IDA PMID:18178619 | enables, IDA PMID:23435228; IDA PMID:23661684; IEA
- TRUB1 (TruB pseudouridine synthase family member 1): enables, IDA (has input RNAcentral:URS00005EB5B7_9606; part of positive regulation of pre-miRNA processing) PMID:32926445
- XPO5 (exportin 5): contributes to, IDA PMID:14681208 | enables, NAS PMID:19965479; IDA PMID:21297638

Complexes and other annotated entities (4):
- miRNA RISC complex, TNRC6B variant: enables, NAS PMID:28781232
- RISC-loading complex, TARBP2 variant: enables, IDA PMID:18178619
- miRNA RISC complex, TNRC6C variant: enables, NAS PMID:28781232
- miRNA RISC complex, TNRC6A variant: enables, NAS PMID:28781232

Identifier: GO:0070883
Synonyms: pre-microRNA binding; precursor microRNA binding
Parent terms: is a RNA binding
